COPII vesicle coat
Candida parapsilosis CDC317, Gene Ontology annotations

One of two multimeric complexes that forms a membrane vesicle coat. COPII is best characterized in S. cerevisiae, where the subunits are called Sar1p, Sec13p, Sec31p, Sec23p, and Sec24p. Vesicles with COPII coats are found associated with endoplasmic reticulum (ER) membranes at steady state.

Identifier: GO:0030127
Parent terms: is a vesicle coat; part of ER to Golgi transport vesicle membrane
Aspect: cellular component
Evidence codes: IEA electronic annotation

Genes annotated directly (1):
- CPAR2_805310 (uncharacterized protein): part of, IEA
